FCF1
Homo sapiens, miEAA, miRTarBase mature

microRNAs (27):
hsa-miR-103a-3p, hsa-miR-4690-5p, hsa-miR-3613-3p, hsa-miR-8061, hsa-miR-497-5p, hsa-miR-107, hsa-miR-2115-3p, hsa-miR-376a-5p, hsa-miR-548ah-5p, hsa-miR-4468, hsa-miR-124-3p, hsa-miR-6715b-3p, hsa-miR-6074, hsa-miR-4711-5p, hsa-miR-6515-3p, hsa-miR-676-5p, hsa-miR-4760-5p, hsa-miR-16-5p, hsa-miR-15b-5p, hsa-miR-424-5p, hsa-miR-3529-3p, hsa-miR-4272, hsa-miR-6838-5p, hsa-miR-195-5p, hsa-miR-15a-5p,
hsa-miR-3609, hsa-miR-3065-5p
